# abnormal olfactory bulb periglomerular cell morphology

Organism: Mus musculus
Source: Mouse Genome Informatics, Mammalian Phenotype annotations of single-gene genotypes

any structural anomaly of the small neuron in the glomerular layer of the olfactory bulb whose dendrites arborize within a glomerulus, where it receives synaptic input from olfactory receptor cell axon terminals, and also engages in dendrodendritic interactions with mitral and tufted cell dendrites; uses both GABA and dopamine as a neurotransmitter

Genes whose perturbation gives this phenotype (4):
- Cnga3 (cyclic nucleotide gated channel alpha 3): Cnga3<tm1Biel>/Cnga3<tm1Biel> PMID:17724338
- Dlx5 (distal-less homeobox 5): Dlx5<tm1Jlr>/Dlx5<tm1Jlr> PMID:12533617
- Gucy2d (guanylate cyclase 2d): Gucy2d<tm1Sdm>/Gucy2d<tm1Sdm> PMID:17724338
- Plxnb2 (plexin B2): Plxnb2<tm1Matl>/Plxnb2<tm1Matl> PMID:23175841

Identifier: MP:0009943
Synonyms: abnormal olfactory bulb periglomerular neuron morphology
Parent terms: is a abnormal olfactory bulb interneuron morphology; is a abnormal olfactory bulb glomerular layer morphology
